Set: PMC9380673-41467 2022 32229 MOESM14 ESM.xlsx-PINK1 ko-NSC1 PINK1
Species: Homo sapiens
Database: Enrichr library Rummagene kinases
Study: PMC9380673
Set type: gene sets mined from supplementary tables of open-access papers
Resource: https://rummagene.com/

Genes (97):
- MT-CO3 (mitochondrially encoded cytochrome c oxidase III)
- MARCKS (myristoylated alanine rich protein kinase C substrate)
- ANKRD11 (ankyrin repeat domain 11)
- SCD (stearoyl-CoA desaturase)
- PDIA6 (protein disulfide isomerase family A member 6)
- HACD3 (3-hydroxyacyl-CoA dehydratase 3)
- FGFBP3 (fibroblast growth factor binding protein 3)
- VCAN (versican)
- HSPA5 (heat shock protein family A (Hsp70) member 5)
- MT-ND2 (mitochondrially encoded NADH dehydrogenase 2)
- PDIA3 (protein disulfide isomerase family A member 3)
- SORBS2 (sorbin and SH3 domain containing 2)
- MT-CYB (mitochondrially encoded cytochrome b)
- DICER1 (dicer 1, ribonuclease III)
- APLP2 (amyloid beta precursor like protein 2)
- CALU (calumenin)
- PRPF40A (pre-mRNA processing factor 40A)
- FGFR1 (fibroblast growth factor receptor 1)
- ARID1A (AT-rich interaction domain 1A)
- ZNF638 (zinc finger protein 638)
- COL4A2 (collagen type IV alpha 2 chain)
- BPTF (bromodomain PHD finger transcription factor)
- MKI67 (marker of proliferation Ki-67)
- MT-ND4L (mitochondrially encoded NADH 4L dehydrogenase)
- LRRN1 (leucine rich repeat neuronal 1)
- TPR (translocated promoter region, nuclear basket protein)
- ZNF292 (zinc finger protein 292)
- LAMC1 (laminin subunit gamma 1)
- KIF21A (kinesin family member 21A)
- PXDN (peroxidasin)
- PRRC2C (proline rich coiled-coil 2C)
- LBR (lamin B receptor)
- CHD7 (chromodomain helicase DNA binding protein 7)
- COL4A1 (collagen type IV alpha 1 chain)
- KHSRP (KH-type splicing regulatory protein)
- MT-ATP6 (mitochondrially encoded ATP synthase 6)
- GOLGB1 (golgin B1)
- MT-ND1 (mitochondrially encoded NADH dehydrogenase 1)
- CDH2 (cadherin 2)
- CKAP4 (cytoskeleton associated protein 4)
- FAT3 (FAT atypical cadherin 3)
- VCL (vinculin)
- MT-CO2 (mitochondrially encoded cytochrome c oxidase II)
- HSP90B2P (heat shock protein 90 beta family member 2, pseudogene)
- MTDH (metadherin)
- QKI (QKI, KH domain containing RNA binding)
- MT-ND4 (mitochondrially encoded NADH dehydrogenase 4)
- IGDCC3 (immunoglobulin superfamily DCC subclass member 3)
- SYNE2 (spectrin repeat containing nuclear envelope protein 2)
- CCDC47 (coiled-coil domain containing 47)
- GLG1 (golgi glycoprotein 1)
- IGFBP3 (insulin like growth factor binding protein 3)
- GOLGA4 (golgin A4)
- MIDN (midnolin)
- ATP2B1 (ATPase plasma membrane Ca2+ transporting 1)
- SLC2A1 (solute carrier family 2 member 1)
- ZNF462 (zinc finger protein 462)
- MT-ND6 (mitochondrially encoded NADH dehydrogenase 6)
- ATRX (ATRX chromatin remodeler)
- IGFBP5 (insulin like growth factor binding protein 5)
- PNISR (PNN interacting serine and arginine rich protein)
- MT-ND3 (mitochondrially encoded NADH dehydrogenase 3)
- PCDH19 (protocadherin 19)
- SPARC (secreted protein acidic and cysteine rich)
- RBM25 (RNA binding motif protein 25)
- MAP1B (microtubule associated protein 1B)
- CDK6 (cyclin dependent kinase 6)
- NR2F1 (nuclear receptor subfamily 2 group F member 1)
- POU3F2 (POU class 3 homeobox 2)
- AKAP12 (A-kinase anchoring protein 12)
- SLC39A10 (solute carrier family 39 member 10)
- FLNA (filamin A)
- USP9X (ubiquitin specific peptidase 9 X-linked)
- FZD7 (frizzled class receptor 7)
- ZFP36L1 (ZFP36 like 1 zinc finger CCCH-type)
- MT-ND5 (mitochondrially encoded NADH dehydrogenase 5)
- HSP90B1 (heat shock protein 90 beta family member 1)
- GPM6B (glycoprotein M6B)
- CEP350 (centrosomal protein 350)
- TMX1 (thioredoxin related transmembrane protein 1)
- PTPRZ1 (protein tyrosine phosphatase receptor type Z1)
- FZD3 (frizzled class receptor 3)
- SOX2 (SRY-box transcription factor 2)
- CENPF (centromere protein F)
- EIF3A (eukaryotic translation initiation factor 3 subunit A)
- SON (SON DNA and RNA binding protein)
- SLC39A6 (solute carrier family 39 member 6)
- PRKDC (protein kinase, DNA-activated, catalytic subunit)
- SERPINH1 (serpin family H member 1)
- NES (nestin)
- MT-CO1 (mitochondrially encoded cytochrome c oxidase I)
- ZFHX3 (zinc finger homeobox 3)
- ASPM (assembly factor for spindle microtubules)
- KTN1 (kinectin 1)
- GANAB (glucosidase II alpha subunit)
- PRTG (protogenin)
- CANX (calnexin)
